microRNA set: SPATA5L1
Species: Homo sapiens
Database: miEAA, NPInter mature

microRNAs (18):
hsa-miR-520b-3p, hsa-miR-519d-3p, hsa-miR-520c-3p, hsa-miR-526b-3p, hsa-miR-93-3p, hsa-miR-106a-3p, hsa-miR-373-3p, hsa-miR-106b-3p, hsa-miR-520e-3p, hsa-miR-520f-3p, hsa-miR-20b-3p, hsa-miR-372-3p, hsa-miR-302b-3p, hsa-miR-302d-3p, hsa-miR-520d-5p, hsa-miR-302a-3p, hsa-miR-302e, hsa-miR-520a-5p
